Organism: Mus musculus
Source: Alliance of Genome Resources disease annotations
Evidence codes: IEA electronic annotation

Associated genes (10):
- Akp3 (alkaline phosphatase 3, intestine, not Mn requiring): implicated via orthology, IEA based on PHO8 (Sce)
- Alpi (alkaline phosphatase, intestinal): implicated via orthology, IEA based on PHO8 (Sce)
- Alpl (alkaline phosphatase, liver/bone/kidney): implicated via orthology, IEA based on PHO8 (Sce)
- Alppl2 (alkaline phosphatase, placental-like 2): implicated via orthology, IEA based on PHO8 (Sce)
- Braf (B-Raf proto-oncogene, serine/threonine kinase): implicated via orthology, IEA based on BRAF (Hsa)
- Ccnd2 (cyclin D2): marker via orthology, IEA based on CCND2 (Hsa)
- Cdkn2a (cyclin dependent kinase inhibitor 2A): implicated via orthology, IEA based on CDKN2A (Hsa)
- Cdkn2b (cyclin dependent kinase inhibitor 2B): implicated via orthology, IEA based on CDKN2A (Hsa)
- Mgp (matrix Gla protein): marker via orthology, IEA based on MGP (Hsa)
- Pdpn (podoplanin): marker via orthology, IEA based on PDPN (Hsa)

Further genes annotated to more specific terms (28):
Hmbs, Insr, Prmt5, Fasl, Kcne1, Rb1, Fhit, Inha, Dnaaf1, Pdgfra, Zfp354a, St14, Jup, Fgfr2, Kcnq1, Amhr2, Hras, Kit, Xrcc1, Pcna, Chek2, Vegfa, Smad4, Kras, Tymp,
Pou5f1, Plaat3, Fas

Disease: germinoma
A germ cell cancer that lacks histologic differentiation. It usually refers to a tumor in the brain.
Identifier: DOID:3304
Synonyms: germinomas
Parent terms: is a brain cancer; is a germ cell cancer
Child terms with annotated genes: seminoma (31); dysgerminoma (6)
